frontonasal dysplasia 2
Homo sapiens, Rat Genome Database disease ontology annotations

A frontonasal dysplasia that has material basis in homozygous mutation in the ALX4 gene on chromosome 11p11.

Identifier: DOID:0081046
Synonyms: FND2; FRONTONASAL DYSPLASIA WITH ALOPECIA AND GENITAL ANOMALY
Parent terms: is a autosomal recessive disease; is a frontonasal dysplasia; is a cryptorchidism; is a craniosynostosis; is a Hypertelorism; is a alopecia
Evidence codes: IAGP association of genotype and phenotype

Genes annotated directly (1):
- ALX4 (ALX homeobox 4): IAGP from ClinVar; IAGP from ClinVar PMID:19692347; IAGP from ClinVar PMID:25741868 | susceptibility, IAGP from OMIM
